Organism: Homo sapiens
Source: Rat Genome Database disease ontology annotations
Evidence codes: EXP inferred from experiment; IAGP association of genotype and phenotype; ISS sequence or structural similarity

Genes annotated directly (2):
- RPSA (ribosomal protein SA): ISS from MouseDO
- TMEM43 (transmembrane protein 43): EXP from CTD; IAGP from OMIM; IAGP from ClinVar PMID:16199547; 17 more

Disease: arrhythmogenic right ventricular dysplasia 5
An arrhythmogenic right ventricular dysplasia that has material basis in heterozygous mutation in the TMEM43 gene on chromosome 3p25.
Identifier: DOID:0110074
Synonyms: arrhythmogenic right ventricular cardiomyopathy 5; ARRHYTHMOGENIC RIGHT VENTRICULAR CARDIOMYOPATHY, TYPE 5; arrhythmogenic right ventricular dysplasia, type 5; ARVC5; ARVD5; familial arrhythmogenic right ventricular dysplasia 5
Parent terms: is a arrhythmogenic right ventricular cardiomyopathy; is a autosomal dominant disease
